Organism: Homo sapiens
Source: ChEA3 tissue library, retina
Content: genes co-expressed with the factor in samples of this tissue

Co-expressed genes (300):
RB1CC1, TBL1XR1, DENND1B, CEP85L, SP3, RC3H2, N4BP2, PPP4R2, ZMYM2, PMS1, AC092835.2, PHF20L1, DCAF16, RIF1, SACS, CHD1, TASOR, ZNF654, LCORL, CNTLN, CREB1, XRN1, NAA16, RBM12B, PKN2,
SPAST, ARL5B, SNX13, ZSCAN23, SNAPC3, MON2, PHIP, ERCC6L2, NHLRC2, LCOR, ATF7IP, ALG10, SMC5, ANKRD26, MOB1B, TPR, CEP290, ZNF721, ARL5A, ZNF678, PDS5A, ZBTB10, CEP97, ZNF655, PGAP1,
CPSF6, PDS5B, ATM, FOXN2, KDM5A, RFX3, NFXL1, ZC3H12C, POLK, RMDN2, AKT3, ELOCP19, TRDMT1, GUF1, DYRK2, UBR5, RC3H1, LRP6, GPATCH2, ENAH, MTMR6, KRIT1, TAS2R14, TTC21B, CAND1,
BMPR1A, TENT2, SLC44A5, SMARCA5, CEP57L1, ZBTB41, BCLAF1, MTF2, BTAF1, TRIM33, FUT4, IPMK, AGFG1, BMS1P2, BDP1, LARP1B, HAUS3, RBBP4, ZNF518B, CENPC, CDH12P2, MPHOSPH9, RIMKLBP2, ZNF292, PANK3,
CD207, SPICE1, PTAR1, TP53INP1, ZNF141, SLCO5A1, ZNF852, ZMYM5, NSUN6, TRIM13, RP11-295P9.13, AC092881.1, PHF14, NSD3, STAG1, ZNF197, PAPOLG, PP2D1, PCF11, MMP16, NCBP1, TUT7, PBRM1, SOS2, EXOSC3,
ZNF148, PHOSPHO2, CLHC1, RP4-777O23.3, PRPF18, SMARCAD1, PVRIG, CHD7, CCNT2, RP11-213G2.3, PPIL4, ZNF644, PIBF1, AMER2, CNOT6L, SASS6, TAS2R20, FAM117B, SEPSECS, TET1, HADHAP1, RASA1, DNAJC24, SMAD5, TAS2R64P,
EBLN2, SUV39H2, KIAA1586, ZNF484, WRN, ZNF718, MED23, TAS2R10, INTS8, FRYL, TTLL7, ZNF214, YEATS2, SCAF11, DPY19L2P1, AC006042.8, ANKRD36C, BARD1, MATR3, DST, U2SURP, SREK1, DENND4C, FBXO30, KLHL20,
EMSY, ETNK1, SLC35E2A, RP11-46A10.8, ZBTB44, MED13L, ACMSD, MASP2, MSH4, ACVR2B, RP3-382I10.7, CEP295, PRPF40A, PHF3, MIER3, TGFBR1, NIPBL, PCDHB19P, LATS1, TTC23L, ARID4B, RP11-263K4.1, RBAK, TUT4, CCT6A2P,
NSD1, PCM1, ANKRD36, PCDHGB9P, WDFY3, SLF2, COL6A6, ZNF451, SAMTOR, TRMT44, FZD3, GAPDHP42, TAS2R19, RCOR3, FCHO2, EDEM3, NSUN3, CRYZP1, RP11-673D15.7, TMEM181, RP11-335G20.7, RP11-553D4.2, TAS2R15P, CTC-493P15.2, YTHDC2,
RP11-598P20.3, MFN1, BAZ2B, BTG1P1, TNPO1, DPY19L2, RP11-342L8.2, ZNF138, C8orf44, ZNF669, C9orf72, ZNF670, GTF2H2C, PCDHGB8P, METTL14, FOXP2, NDUFAF7, KLHL23, AC011290.5, HNRNPU, CEP83, PAN3, KIAA1958, KPNA1, RP11-553K23.2,
KALRN, ZDHHC21, NKTR, EXOC5, TAF13P2, DCLRE1C, ANGPTL3, OSGEPL1, AC159540.14, SLC25A46, TAS2R31, RPS4XP16, AFF4, RP11-33B1.1, CSRNP3, INVS, EIF3EP1, MPDZ, CCDC138, SCAND3P1, EPC2, CNTRL, AC069063.1, XRCC5, RP11-488L18.4,
NPY1R, RP11-848G14.2, PPWD1, RP11-46A10.6, MAP4K3, ANGEL2, TRAF6, RP11-1023L17.1, MRPS31P4, RNF214, TGS1, TBC1D19, ANKRD26P4, GUCY1A2, ZNF638, PTP4A1P6, PURG, MEIS1, SETX, MTRF1, GTF2I, AC006994.1, SPDYA, KRR1P1, ACVR2A

Transcription factor: SKIL (SKI like proto-oncogene)
